# TG(14:1(9Z)/24:1(15Z)/20:1(11Z))

Organism: Homo sapiens
Source: Harmonizome dataset HMDB Metabolites of Enzymes
Set type: metabolite
Association: protein-metabolite associations by manual literature curation
Measurement: association by literature curation

Genes (34):
- APOA1 (apolipoprotein A1)
- APOA4 (apolipoprotein A4)
- APOA5 (apolipoprotein A5)
- APOB (apolipoprotein B)
- APOC3 (apolipoprotein C3)
- APOE (apolipoprotein E)
- CD36 (CD36 molecule (CD36 blood group))
- CEL (carboxyl ester lipase)
- CES1 (carboxylesterase 1)
- CETP (cholesteryl ester transfer protein)
- CPT1A (carnitine palmitoyltransferase 1A)
- CPT1B (carnitine palmitoyltransferase 1B)
- CPT2 (carnitine palmitoyltransferase 2)
- DGAT1 (diacylglycerol O-acyltransferase 1)
- DGAT2 (diacylglycerol O-acyltransferase 2)
- LIPA (lipase A, lysosomal acid type)
- LIPC (lipase C, hepatic type)
- LIPE (lipase E, hormone sensitive type)
- LIPF (lipase F, gastric type)
- LIPG (lipase G, endothelial type)
- LPL (lipoprotein lipase)
- MGLL (monoglyceride lipase)
- MOGAT1 (monoacylglycerol O-acyltransferase 1)
- MOGAT2 (monoacylglycerol O-acyltransferase 2)
- MOGAT3 (monoacylglycerol O-acyltransferase 3)
- MTTP (microsomal triglyceride transfer protein)
- P4HB (prolyl 4-hydroxylase subunit beta)
- PLB1 (phospholipase B1)
- PNLIP (pancreatic lipase)
- PNLIPRP1 (pancreatic lipase related protein 1)
- PNLIPRP2 (pancreatic lipase related protein 2 (gene/pseudogene))
- PNPLA3 (patatin like domain 3, 1-acylglycerol-3-phosphate O-acyltransferase)
- PNPLA4 (patatin like domain 4, phospholipase and triacylglycerol lipase)
- SLC27A1 (solute carrier family 27 member 1)

Link: http://www.hmdb.ca/metabolites/HMDB48050
